Gene list: Tonsil-L2-CD8 Tf
Species: Homo sapiens
Database: Enrichr library Azimuth 2023
Set type: marker genes of a cell type
Resource: https://azimuth.hubmapconsortium.org/

Genes (9):
AGAP1 CD8A EOMES FASLG LINC01967 LINC02084 RGS4 XCL1 XCL2
